Transcription factor: GRHL3 (grainyhead like transcription factor 3)
Species: Homo sapiens
Database: ChEA3, Enrichr query co-occurrence library
Content: the 300 genes that most often appear with the factor in gene lists submitted for enrichment analysis

Co-occurring genes (299):
REXO2, CDKN1A, TINAGL1, GDF15, BHLHE40, AURKB, HOOK1, TACSTD2, EPHA2, HOOK2, ELF3, PRDM1, CSTB, NECTIN4, BTG2, KLF5, HHAT, AQP3, PXDN, EHF, DDIT4, CXCL10, EGR1, DSP, FOS,
LAMC2, PERP, FGFBP1, KRT15, PPL, DLEC1, TRIM29, KRT17, PTP4A3, LAD1, CDH15, GRHL1, OVOL1, ATF3, FGFR1, CCN1, NCOA3, TGM1, GATD3, ID3, SULF2, S100A9, GJB2, PKP1, SLC7A5,
KRT19, ZNF750, CLDN1, FZR1, CRABP2, LOXL2, ABCA12, DSC3, KLF4, IGFBP3, ALDH1A3, VSIG2, KRT80, ID1, CELSR1, CLDN4, AHNAK, LYPD3, CPA4, SGK1, EDN1, GATA3, ADM, MPZL2, CCN2,
HSPB1, CA2, DUSP5, TMEM40, CASZ1, BMP7, DUSP6, MLF2, SLC2A1, SULT2B1, CCND1, EGLN3, FST, DDR2, THBS1, UNC5B, TFAP2A, CXXC1, GRHL2, TENT5B, GPRC5A, EFNA1, FGFR3, MYC, NDRG1,
LRIG1, RGS16, PLK2, ALDH3A1, ST14, SERPINE1, NAV2, TGFBI, DMKN, EPAS1, CHEK2, DUSP12, HMOX1, ESRP1, CRYBG2, MRTFA, TMEM45B, SLC7A11, MAL2, SOX9, IRF6, LGALS12, GJB3, DUSP4, PHLDA1,
CYP1B1, EMP1, EPN3, S100A11P1, ANXA1, WNT4, CLCA2, CD44, PMAIP1, KRT8, TFAP2C, FOXQ1, LCN2, PLAU, KRT7, KLF6, LAMB3, LGALSL, MAFB, RRM2, KLK10, FOSL1, COL1A1, DHRS3, LIPG,
SERPINB5, ARID5B, NIBAN1, CNTN1, SMIM29, FN1, CD9, KRT16, PHLDA3, RAB25, FGFR2, ADGRG1, UPP1, JUP, KIF26B, CGN, COBL, FABP5P1, BMP4, SLPI, TMPRSS4, NUPR1, ID2, DSC2, FHL2,
IGFBP5, SDC1, GPNMB, ASS1, EPCAM, TGFA, KRT18, JUN, HSPB8, GADD45A, SORL1, S100A2, PCDHB16, AHNAK2, SPRR1A, IL1RN, STC2, TXNIP, HOPX, PCDH1, FOSB, H19, ANK3, CLU, JUNB,
ERRFI1, ABLIM1, EPHA4, ATP2B4, SCNN1A, IER3, KRT5, PTPRU, CDKN2B, PMEPA1, NFIA, KRT23, MSX2, SERPINB8, FADS1, F2RL1, GSN, ETV4, ENC1, FXYD3, SDC4, LPAR1, WNT5A, EPHB3, KCTD11,
CD55, NECTIN1, PTGES, TCEA3, ERBB3, S100A8, CXCR4, SEMA3C, BCL11B, GJB5, SMAD6, GPX3, IER5, PTPRF, ATP1B1, DSG3, SOCS3, SOX2, NELL2, ABCA1, LY6D, HSPG2, ALDH3B2, COL5A1, VCAN,
MME, IFFO2, PLPPR3, FMO4, TNFAIP2, TNC, PLEKHG1, SCEL, BCL6, DUSP10, MMP9, CLDN7, PAEP, KIAA1217, ANK1, ICAM1, ABTB3, RIPK4, SERPINE2, MKI67, FBN2, LYPD6B, FOSL2, SLC2A3, LMO7,
TFCP2L1, PTGS2, PRKCSH, NOTCH3, JAG1, GJA1, FBXO32, NOTCH1, CDC20, INHBA, BCL3, MELTF, KCNK1, CITED2, LAMA4, SERPINB2, RHOU, ITGB4, ZFP36L1, RARG, MYOF, RBM47, PRSS8, ZFHX3
